Organism: Homo sapiens
Source: GTRD 20.06 (part 3 of 11)
Method: at least one ChIP-seq meta-cluster of the factor in the promoter, -1000 to +100 bp from the transcription start site

Bound genes, continued:
LINC02312 CFAP276 RNA5SP40 AC083841.2 SPAG1 ENSG00000279010 AC068790.6 HOXB-AS4 YPEL4 LOC100421201 FIRRM PEAK1 BOLA2P2 AQP3 AL391261.4 NPB PPP6C JMJD4 AL138767.3 LOC124900425 CPNE8 SEPTIN7P8 DSE NHS STAT5B
IKBIP UBN1 SLC26A4 NRG2 MIR6781 RNU6-877P RNF217 ENSG00000179141 ADAM19-AS1 IGFBP1 RN7SL752P ENSG00000223896 CIROZ ADAM11 PPP1R9A ENSG00000228322 MIR302D SKOR1 ENSG00000253553 AL157813.1 PGR PREB ARHGAP11B-DT CSTA GSG1
SIRT6 AC025171.4 AC087260.1 POLR3D CCZ1B AC127459.1 ZNF565 AC107021.2 GNG12-AS1 ENSG00000232332 LINC02863 SCGN ASH1L ADAMTSL3 ENSG00000268133 ENSG00000250309 AL049539.1 ENSG00000280122 C14orf180 ODR4 BRIP1 ZNF790 TMEM263 PPP2R3C WNK1
ENSG00000233639 GHET1 BTBD2 AC078828.1 ACR ABTB3 MTMR1 ENSG00000229944 VEGFD LOC105376060 FFAR4 DENND6B ENSG00000234907 CHTOP PMS2P3 AC010969.1 ENSG00000225898 ENSG00000250253 AC024909.1 ECM1P1 MINPP1 ENSG00000238072 ENSG00000280387 RPS15AP40 LOC100421116
CD63 ENSG00000265863 SLC25A53 MIR223HG RCAN2-DT ENSG00000225935 TSC22D2 PUS1 ENSG00000172014 AL355297.2 RAB34 DDB2 ENDOU RUSF1 RPL5P1 EPHB4 MIPEPP3 CTPS2 AC025280.1 ENSG00000167459 ENSG00000233672 COQ9 PDS5A GRIN1 C6orf141
KBTBD11 CCL3L3 PTPRS ENSG00000221406 AC093726.1 BCL2L12 SOCS5 AC099066.1 MIR1295B SNORA80E AC012213.4 AC011369.1 DRAM1 CNTNAP5 ENSG00000279863 NECAP1 GALK1 HOXA10-HOXA9 ENSG00000246560 CRYGC RNF167 ENSG00000256987 MIR6860 MIR4666A AC026458.2
ENSG00000275084 ENSG00000248170 SMARCD3 RBM22P4 OTUD6B MASTL HDAC7 GCNT2 PPIEL TMEM231 ZSCAN23 KIF3A ARL5B ZNF440 SNORD116-6 ENSG00000237380 ENSG00000234789 CCN4 LINC01844 RNVU1-2 AC011586.1 FLJ33534 MIR520E AL449266.1 ENSG00000224252
KIF2C LOC100420899 GAS2L1P2 TSN AC125494.1 NR1I2 CST9LP2 ENSG00000255539 NEPRO-AS1 PRXL2C RALGPS2 ENSG00000278942 ENSG00000235656 ENSG00000249942 MRPL18 ENSG00000279174 LOC105373876 C22orf15 ROS1 SRSF7 HOXA5 SIK3 PLPP5 MMP8 ENSG00000235698
TLCD4 PNPLA8 VGF HAO2 DLX2-DT SNORD113-8 AC093510.2 ZP1 PMS2CL LINC01985 LMAN2L AC098850.2 MAPK8 SLC51A ENSG00000259404 ENSG00000188223 AL512643.1 LINC02346 PPP4R3B FUT1 AC007493.2 MIR548H1 LINC00612 EPCAM SLC9A6
BCL7B ENSG00000259080 ASAP1 AL157394.1 PPFIA3 NEMP2 RNA5SP272 TRIM64 CAVIN3 ZBED1 RNU6ATAC17P ENSG00000200084 PARS2 ENSG00000271631 CCDC9B ENSG00000273623 ENSG00000279304 RAB33B OR1F1 AF213884.3 POP1 AC002094.2 CNST GREB1L-AS1 SLC10A7
ENSG00000260992 SLC22A7 ENSG00000227141 RPSAP19 ENSG00000248491 MAST2 RPL34P6 GOLT1B EIF4E2 ENSG00000227110 H1-4 ENSG00000152926 GPX4 ENSG00000259691 C2orf76 RNU7-54P AMDHD1 ENSG00000215483 PDP1 AC079209.2 LINC01410 TMEM134 FTCD ENSG00000280285 ENSG00000225992
ENSG00000235647 AL161729.2 DTD2 CLDN15 B3GNT7 BMPR1B SNORD61 POLR1HASP ELK3 CKLF RXFP3 MTURN ATP6V1B1 DDR2 ENSG00000225900 DKFZP434A062 SHMT1 CDKN2C LINC02784 CEP95 ENSG00000263709 AL451127.1 LOC124901858 KCNS2 ENSG00000233162
CACNA1G CSN1S1 COPS6 BLOC1S1 ENSG00000236519 POM121L2 EVC2 SF3B3 UQCRC2 ENSG00000231980 PPM1K ATAD2B ENSG00000249669 ENSG00000187695 PRELP CXCL3 NLRP12 RPL7P13 ISL2 ENSG00000256206 ACSS2 ENSG00000248903 ENSG00000256966 ENSG00000279033 ENSG00000174680
ENSG00000146521 AL160262.1 TMEM33 HAUS7 ZBED5-AS1 RHNO1 ANO10 TNFAIP2 GVINP1 ENSG00000234999 LAPTM5 ENSG00000269107 PLXNC1 SLC39A3 CYFIP1 ENSG00000213279 POC1A ENSG00000256540 CT69 EIF3EP4 OR7E35P AC025278.1 AC087280.2 RPSAP43 MBL2
ENSG00000233908 RPL10P15 AC016405.1 MATN4 FAM162A TENM3 EOLA1-DT EID2B PRR19 CDKN2A TMC5-AS1 RNA5SP531 ENSG00000277320 AC010271.2 TFF2 ARAP1 KCNH4 ENSG00000213721 AL133499.1 AL157392.3 PLEKHA8P1 EPC2 ELP6 ERCC8 MIR200CHG
SH2D7 AL022323.2 CFHR4 KLHL20 BIRC6 ST3GAL4 SULT6B1 LRRC56 AC009063.3 MIR369 COPS7A ASPA NDUFC2-KCTD14 AC002558.3 TTR LINC01657 OR52U1P ENSG00000215586 LINC02303 PFKFB2 ENSG00000280054 VWA1 PRMT5-DT MIR3978 XRN2
EFCAB13 SNORA70G CMAHP SSTR3 MIR4289 GRIK2 UBE2K PBRM1 AC009716.1 AC009133.3 LOC124903523 CSTBP1 RNA5SP49 SERHL2 CFAP107 NADSYN1 RTEL1 TRAJ53 ENSG00000239831 ENSG00000248538 CORO1A AP002907.1 DHPS PLEKHA5 ENSG00000233780
LOC285804 AC134043.2 CFAP184-OT1 ENSG00000224806 MIR23B AC022784.3 VN1R105P PEX3 ENSG00000237166 AMIGO1 IGFLR1 H2AZ2-DT AKAP11 ENSG00000257221 IGHVIII-2-1 TM2D2 MYO6 LMF1-AS1 RPL5P30 ECM2 LILRB3 CTNND1 ENSG00000249849 COL15A1 TTC17
SCYL3 KLHDC3 PASK NCOA7 PIN1 PSTPIP1 NXF4 IRAK1 TRAJ17 OTX2 RNA5SP333 AL158801.3 ENSG00000259699 AL499627.1 MIR100HG CCSER2 ENSG00000255443 ENSG00000225978 ZCWPW1 RRP1 SLC25A46 RNU6-883P ENSG00000240869 CDH11 ENSG00000228466
ZNF623 KPNA4 CCNB1IP1 RPL32P3 ZNF324B AC243654.1 WWTR1-AS1 COPS3 CHMP3 AL512791.1 KIAA0586 OSBPL3 ESRG ABRACL AC007952.6 DDX18 ENSG00000219392 ENSG00000261067 DIO1 MTRR COL6A6 TMOD1 PPP2R2D CDCP2 OR51D1
AC026770.1 FIGLA MKRN4P LRRC52 STOX2 ATP1A2 TMEM120A FRMD4A SLC36A3 ENSG00000280665 PIGF ENSG00000250411 SCNN1G ENSG00000254454 CPEB1 ENSG00000259409 PRRT1 ENSG00000250644 ENSG00000250592 ENSG00000204860 NVL MIR6790 UNK LTC4S ENSG00000244649
SLC5A3 ENSG00000225879 ENSG00000259522 TMEM184B SNORC AC025423.4 RFXANK VGLL2 RNA5SP239 ANKRD46 RN7SL863P AC010976.1 HBEGF HS3ST2 TBC1D8-AS1 RNU6-1019P AC074286.1 LINC02381 RPL7AP65 FOXH1 RNY1P1 ENSG00000230630 LINC02048 PIK3C2B DCTN1
NIT2 H3C6 AL121944.1 INTS2 SPAG5 AC109439.2 CCL13 ENSG00000205622 FABP2 ENSG00000228420 ACTR3-AS1 AL133243.3 AC092634.4 CDK17 FBLIM1 SPHAR ENSG00000255123 ENSG00000228358 BBS2 CCNY ENSG00000279955 RPS6KA6 XPOT AP001107.3 MIR4425
ANGPT1 TOMM20L ENSG00000186047 AC243547.2 SNORD42B HOXA7 SLBP ENSG00000180867 ENSG00000258104 SOCS2 LEFTY1 ADD3-AS1 ZNF395 TMEM131L TRIM28 CAB39L EML6 SNORD63 ENSG00000280321 RN7SL296P ENSG00000268438 C1orf105 CCDC57 FASLG ENSG00000237555
FANCD2OS RPL36A IGLV2-8 XXYLT1-AS1 AGMO ACOD1 ABCA7 ENSG00000251012 LINC00908 ENSG00000279923 LINC01169 HYAL2 PKN3 NKAP HTR2A AL513122.2 ENSG00000281039 BCL2L1-AS1 UCK1 CLDN16 AC004080.4 TOR1AIP2 MIR4633 EFCAB8 RGS22
ZNF365 ENSG00000267385 IL13 MUTYH RAD23A ENSG00000280139 RPL12P3 PRDM8-AS1 ENSG00000235370 RNU6-178P RXFP4 MRPL33 SNX19P4 TRIM61 TCP11X3P SLC17A9 MIR7161 ENSG00000258892 ENSG00000226604 AC010605.1 MIR106B PDE1C AC084357.2 SDR16C5 SLC5A1
TASOR ENSG00000275906 MIR4733HG ZIC4 CDCA7P2 EIF5A PPP6R3 EPIC1 ENSG00000216307 SPEG AC010980.1 KLF7 FHL1 TYMP AL034548.1 GRIA1 ENSG00000277916 TMEM54 ENSG00000259093 AC005523.1 NME6 AC125603.3 ENSG00000241810 UBE2E3 AC073842.1
ENSG00000265798 MIRLET7I P2RY12 AL136164.1 HOXC13-AS PREX2 PAM16 RABAC1 RN7SL568P ENSG00000258474 AC069257.1 AC107308.1 ENSG00000271437 MIR505 AL034349.1 KREMEN1 YRDCP3 DAPK3 PCSK5 AC019193.3 AL109945.1 SELENOO MIR3153 DPP6 SPEN
ENSG00000232218 TEX264 ENSG00000241146 SNAP23P1 RPA2 ENSG00000240036 EAF2 AP003049.2 RPS26P12 ENSG00000231909 PGAP2 LINC01519 RGS11 ENSG00000279925 AC026202.3 SPX GNRHR2P1 ENSG00000236044 LOC124905170 ANKRD55 AC009041.4 SGK3 ECPAS AC018557.1 ENSG00000236180
MYO1A ENSG00000260602 KIF17 OR5AM1P ITPKB-IT1 ZFP14 ENSG00000253111 AL513320.1 PKN2-AS1 ENSG00000253917 AC130710.1 GREB1L-DT RETREG1 AL133396.2 MIR4435-2 ENSG00000264527 ENSG00000258359 ENSG00000249798 FDX1 KCNH8 FMO4 TSSC4 HERC2 COPZ2 OLIG1
SS18 MYRFL KIF23-AS1 GALM AC084346.1 TUBB8P8 TRIM6 ENSG00000205879 AC104411.1 MZT2A MTMR10 AC020743.1 CAPN5 F2 ENSG00000281325 EXO1 AC087588.2 MRPS5 RPL23A RNA5SP474 F3 ENSG00000259363 ENSG00000275527 NBR1 RBM15B
FAM89B AC087289.5 DDX20 AC008415.1 SLC35G2 ENSG00000240490 ATP6V1B2 MTG2 ZNF71 VPS13D ENSG00000237529 EZR-AS1 ENSG00000281657 RNU7-96P SF3B2 CFH ENSG00000266448 AFG2B LOC107986777 AP1M1 ENSG00000274892 RPS24P17 MIR635 ZNF391 OLFM4
DSG1-AS1 ELF4 PANO1 ENSG00000222174 PDXDC1 ENSG00000258777 ST7-AS1 KCNC2 LOC283038 RNA5SP306 SNRPF VAX2 AL645608.8 RCVRN SPSB3 LOC105370792 ENSG00000279576 UGT2A3 RPL13 MIR5094 AL031658.2 AC079070.1 ENSG00000188280 LOC124902076 ENSG00000258957
ENSG00000253669 ENSG00000280046 ENSG00000279707 EEFSEC CHRNA2 LINC00222 SNX31 HNRNPA3P11 ENSG00000258465 RAB14 RAF1 LINC02443 MLST8 RNU7-195P MILIP TAB3 SARS1 MAML3 DNAI4 AL590666.3 RTN4RL2 C10orf88 ENSG00000211676 ENSG00000232788 AC069185.1
IL32 ENSG00000204110 LINC02870 ENSG00000260475 ENSG00000224207 IFT52 HELLS HENMT1 ENSG00000231120 TAMALIN AC104758.5 ENSG00000225329 TBC1D12 KCNAB3 SNORD16 ZNF230 LINC01404 ENSG00000279289 ADAM1B SYCE3 ESPL1 FABP5 AC011243.1 ENSG00000266304 RN7SL221P
ITGB2-AS1 GLTPD2 PITX3 IGLV3-19 PCDHB17P ENSG00000240454 RNU7-7P ENSG00000268279 TMEM30A-DT DKC1 PMEPA1 WDR19 RNA5SP435 HRC RNU2-23P RGN CEP15 RAB40B PREP N4BP1 CCDC30 UGP2 PCSK1N LOC124900637 MPST
KLF10 BEX4 RPL7P17 RPIA ENSG00000111850 CLBA1 RN7SL146P AL627171.1 ENPEP CREM PTMA ENSG00000279962 LMBRD1 SERPINA13P MPIG6B AC129510.1 TMEM258 NDUFAF5 ETFDH LINC01907 MIR553 ENSG00000227959 NPM2 AC069213.1 GAR1
BLTP1 PCID2 ENSG00000277124 ENSG00000279433 AC138932.2 PEBP1 FAAP100 ENSG00000233225 RNU6-1234P ZGRF1 AC093382.1 AHCY ENSG00000258519 XAB2 IRAK4 ENSG00000218748 ENSG00000261045 HIF1A RNF38 VCAM1 ENSG00000223401 RAET1G MFN1P1 LINC02552 ENSG00000235090
MIR3668 NDUFB3 EGR1 VSNL1 NUDT16-DT VWA5B1 MBNL1-AS1 AC127496.3 AC020765.2 AC104118.1 ANAPC15 MIR924 ENSG00000234811 SI AC027031.2 TRIM37 ENSG00000256804 SLC22A5 MIR337 PRDM11 DYSF CLEC18C BHLHE41 GCC1 AC023510.2
ENSG00000254638 AC026356.1 NFYC C1orf52 MBOAT7 MMP10 CAPN7 ENSG00000217801 AC000068.3 ENSG00000248794 MTCP1 PEX11B AC114737.1 PCOLCE2 LOC100289479 LINC02074 ZNF2 LINC01102 DNMBP DSCC1 CMC2 MGLL AC006449.6 AKR1B1 IRAK2
MIR5191 PSD4 MIR8056 RN7SL738P LMO4 M6PR PARP10 NCOR1 MEPCE RPRD1A S100A2 ENSG00000231881 GGCTP1 ZNF382 HORMAD1 METTL13 GPATCH2 POU5F1P6 LOC100420228 ENSG00000244255 ZNF165 ZNF699 RPL7AP58 ENSG00000215464 ENSA
DENND10 KIF15 ENSG00000214881 CCDC169 NOP56 CD300C MAP1A MIR3659 RNU6-1191P UQCRBP3 CSNK1G1 HMGB3P10 CAP1 COL14A1 SLTM FBXO22 ZDHHC11 ABCA1 SHROOM1 RIPK4 ZNF608 GTF3C3 PRAP1 PEF1 LINC02289
AC084781.2 LOC124903956 TMEM41A NIPBL DBN1 CEP170P1 ENSG00000232204 RNU6-132P BCL2L1 RNU6-1249P AC087752.3 SCRN1 MYL6 AC010542.2 CDR2L MIR3928 PATZ1 ENSG00000258666 ENSG00000272367 PIGG ENSG00000249307 ENSG00000251229 GLS2 PPFIBP2 SESN3
C18orf54 RPL7P36 CASP4 ENSG00000232953 CYP2U1-AS1 AP001432.1 CMKLR2 ARL2BP ENSG00000265799 MAGT1 ZRANB2 FCGR2A ENSG00000231654 SMIM47 TMEM259 LOC124900476 TMEM64 LOC101927131 NFRKB FOXO1 AC113167.1 SEPTIN5 SART3 IL33 PMP2
GDAP1 NUDT13 ENSG00000242307 RTL8A GSTA2 IGFL2 RNU6-896P IGLC5 KANSL1L ACTR1B ZFHX3 LOC100129589 DSCR8 TTC39C LOC105372143 UCKL1-AS1 POLR1G C17orf113 CCDC51 KIF27P1 ENSG00000231398 ENSG00000218868 ENSG00000223734 LOC124900541 ENSG00000267173
AC008406.1 MAPK8IP3 ENSG00000255439 ENSG00000276496 SNORD36B DYRK1B ZNF132 CNOT6 RPL12P43 AC064807.3 AC142472.1 PTRH1 LINC00504 SLC45A4 BCL2L15 ZGPAT AC009779.5 ENSG00000281641 AC090023.2 FSHB AL139383.1 MAK AC117498.1 SERPINA7 GLIPR1
PIGP AC016866.2 ENSG00000262587 ENSG00000225263 DPCD AC019080.4 ENSG00000248408 MKLN1-AS THAP7-AS1 KIF18A RAB11AP1 ATAD1 LOC105375556 LINC02343 DGUOK PRR16 MEX3D RAD54L POLK ENSG00000159239 APEX2 ENSG00000259242 ENSG00000232633 SPDYA LINC01352
SEPTIN7P11 ENSG00000236200 DCLK1 TMEM71 ACAD10 ENSG00000233108 ENSG00000248394 MIR3125 AC018761.3 ENSG00000227857 ZNF497 KLC4 FMO1 Vault MROCKI BORCS8 RNU6-486P LOC100418965 TACR3-AS1 CCDC146-AS1 RNA5SP47 MIR2117HG COL16A1 TRIM25 PALD1
ENSG00000241825 TRGV4 CPNE5 ANKLE2 ACAP1 ZNF789 TET3 LINC01656 DCTN6 RN7SKP136 ARHGAP10 ENSG00000258924 PON2 C2orf92 ACSL6 ENSG00000226240 GPC5-AS1 AC092068.3 ENSG00000231196 LNPEP TBC1D22B OGFRL1 CDAN1 AC064807.2 CALB1
AP000692.1 METTL27 H3P9 PNO1 MIR4654 U2SURP-AS1 SULT1B1 TSEN2 AC007064.2 AL122010.1 CALM1 ENSG00000230840 RPL31P7 GSEC CLPSL2 RNU6-152P C21orf91-OT1 ENSG00000276576 ENSG00000229204 AFG3L2 ZNF521 MT-TI TMEM43 RN7SL551P AC005606.1
ZNF701 HNF1A-AS1 LINC01920 ACKR2 ENSG00000283263 ENSG00000235058 ESCO1 SIRT7 CTB-30L5.1 CUL2 ENSG00000259905 AC004466.3 THOP1 ENSG00000236603 RPS2 KLKB1 B4GALT3 SEC13 ENSG00000271855 ARHGEF2-AS2 GJA8 TAC4 IL4I1 ALDH18A1 LIG3
GNAO1-DT AC126773.6 AC244517.9 NPHP3 ENSG00000237017 CENPX ENSG00000250344 ZNF426-DT ENSG00000243024 HLA-H ENSG00000278104 ZBTB11-AS1 PPARA B3GALT4 RPS26 AOC3 CORO2A LINC02522 C5orf15 PSMC1P4 LOC124906209 PTMS MIR5585 CCDC149 PBK
TDP2 LRGUK CDK18 ADGRA3 SH2D5 ENSG00000255074 ENSG00000282988 SRGAP1 FEM1C ZNF490 IL10RA TMEM74B RPL36AP32 DEF6 AK1 NDUFA11 RNA5SP84 RNU6-1211P BRD1 MAST4 RPL7L1P16 ENSG00000219027 KBTBD8 SMC1B SRP14P4
HMGXB4 LINC00857 COCH-AS1 LINC01775 RNU7-171P CIRBP PPIAP68 RNASEH2A PITPNM3 RPS7 ENSG00000254988 CCDC154 PRDX1 AC136475.7 MIER3 ZNF48 CDK13 ENSG00000248925 RNU6-547P LOC124902629 ENSG00000277583 DDIT4L SLC38A9 GFUS SCIMP
BUD23 AC024575.1 MOV10 ENSG00000266865 STIM1-AS1 ZACN ENSG00000250540 GNL3LP1 BTF3 TRAF3IP2-AS1 AC005920.1 RNU6-1213P UGGT1 NEMP1 APOBEC3A AC104365.3 SNORA63 AL158163.1 FKBP2 NPFF ZNF16 ENSG00000233711 AC013731.1 ENSG00000261459 PRELID3BP11
RPL8 ENSG00000217686 NEDD8-MDP1 VPS26C SURF1 NRROS TIRAP C15orf40 DDA1 HBG1 LOC101927018 HSF1 TMPRSS4 JMJD1C AC243654.3 Z98742.1 PSME2P3 ASPN ENSG00000215486 TMEM205 LINC01164 PLXDC1 AL158207.2 LOC105372753 MMEL1
ENSG00000266891 MYOC PLEKHA4 RN7SL41P SLC2A13 TAF10 PRSS36 ENSG00000261582 KATNBL1P5 CCDC180 MLH1 IQGAP1 RPL34P3 SYT9 RN7SKP29 ENSG00000223745 AC027575.2 ENSG00000281472 ENSG00000224442 AC016993.1 FOXB2 TLNRD1 COQ4 AC007527.1 LINC02565
HNRNPA3 KCNH6 SFTA2 MIR8059 CABP1 ENSG00000225947 RAB20 AL033528.2 ACER3 LOC124900262 COX7A1 RNY4P37 EXOC4 CKLF-CMTM1 SLC44A3 FUT3 THNSL1 UGT2B7 ENSG00000272801 LINC02130 KILH AC025287.2 AC026320.1 NAA16 ENSG00000258461
ENSG00000198106 PIK3CD-AS1 LINC01780 RIOK2 METRN FAM47E-STBD1 PTDSS2 DSTYK AC105389.1 COTL1 ENSG00000273628 TSPAN11 ANKS4B CFAP221 RAB23 FKBP9 Z73495.1 ENSG00000237439 STARD9 OTOP2 PHLDA2 RNA5SP124 VSIG1 AC233263.6 AF121898.1
HEXIM2-AS2 ACCS LOC124904917 GCFC2 RN7SL110P AC009509.2 SNX21 OIP5-AS1 RAB3IP OMA1 CGREF1 ENSG00000239281 ENSG00000259228 RAB6B ABHD8 RPL26L1 AKR1C2 AL138831.1 FLNA MMP19 TSTD3 AC110716.2 ACOX1 ENSG00000254596 LETM1P1
WFIKKN1 ENSG00000279204 ENSG00000280744 AC026461.3 AC008250.2 SNORA64 RNU2-17P CDKL3 AGBL5 TMEM14B-DT RNU6-746P RPS3AP46 AC138932.5 MINDY3 ZFAND2A-DT PPIAP69 PTPN21 ENSG00000204529 NONO IPO8 ENSG00000271029 BLVRB SLC47A1 NIPAL2 AC091059.1
SEMA4F AL592301.1 DCTN6-DT P2RY14 PTGR3 CRYBG3 TMEM115 ENSG00000259562 ENSG00000232057 JRKL HMGN1P5 AP001652.1 TNMD AP000424.2 OR52H2P ENSG00000248727 ENSG00000265028 PHAX PPP1R3D TOP2B CTTN TRIM62 ENSG00000257818 LOC105375750 RAB10
ENSG00000105889 RN7SKP293 DNAJC30 LINC00877 PSCA ATP5POP1 METTL2A ENSG00000269584 AL353740.1 WNT10B SERINC3 CHST1 RPL23AP21 AL157944.1 MYO9B LOC105370473 ELF5 ENSG00000233236 AL139420.2 C17orf67 SOHLH1 LOC124904756 ENSG00000234207 PMPCB ENSG00000237106
LOC124901189 AC009975.2 SNORD11 SEPSECS LINC01492 LINC01203 ENSG00000230450 FAXDC2 BRD3 CATIP AL355001.2 ZNF792 SLF2 MNS1 TRMT1L AL138995.1 HSPA12B PDE4DIPP6 RBP3 ADCY3 FNTA ENSG00000257657 AC108037.1 DRAM2 ADNP
SHISA4 LINC02044 ENSG00000223704 ENSG00000231905 POLD4 AL731563.2 RPL7L1P2 HLA-DMB ENSG00000225979 ENSG00000215440 AL034550.1 STAG2 NKAPP1 CDCA7L TMEM183AP6 CDH4-AS1 RPS23 SCUBE2 LINC01547 TSPAN31 FAM199X FPR2 PSMD6 AC009061.1 ENSG00000228108
ASB18 RNA5SP154 SMIM26 JOSD2 BMI1 LRRC32 ENSG00000259333 DENND6A-DT ELP5 RNF152 CRELD2 MTARC2 ACAA1 ENSG00000279799 ASGR1 AC091271.1 RBMS3-AS3 ENSG00000215492 LINC02644 ENSG00000276868 TRBV8-1 FBXL12 AP000808.1 RPL7P18 RNU6-230P
LOC124900257 RPL12P7 UBE2G2 AC068726.1 COL6A1 RIT1 CCDC13-AS1 RNY3P4 ENSG00000234315 CAV1 RASSF3-AS1 FLJ40194 APOBEC3D EYA2-AS1 GID4 ATP5MF-PTCD1 MAPKAPK2 POLR1B MST1L RN7SL704P CAMK2D GPATCH2L DNAJB11 STRA6 PGBD3P1
INSIG2 AF067845.5 ENSG00000204055 GPT ADGB-DT WDFY3-AS1 TENT5B ZFHX4 NRG4 GTF2H4 FAM133B ENSG00000256975 NRXN2 ZNF22-AS1 ARF3 BAX SEPTIN4 MTCYBP35 CHMP4C ANKRD29 U7 GBP5 RANGAP1 SNORA37 ENSG00000261245
LINC02230 RAPGEF2 AC005342.1 RPS10P9 YAE1-DT RNU6-813P NOTCH2 AOC4P SLC22A1 SLC34A1 7SK ENSG00000228791 GRK5-AS1 LRRIQ1 ENSG00000230313 MAG ENSG00000280240 CEP120 SHC3 ENSG00000230658 ZNF436 ENSG00000224702 RPL21P105 WASH2P ENSG00000282199
SLC4A1 RNA5SP51 ENSG00000280268 ESF1 BLOC1S5 AC078960.1 MTX1 BBS9 MIR4453HG INSR LINC02642 RDH13 ENSG00000253428 ENSG00000250629 MIR425 NFKB1 AC016773.1 LINC02080 C1orf115 CEACAM16 SCN3B ENSG00000224407 CEND1 TMBIM6 LINC01020
ENSG00000228550 PSRC1 FBXL7 H4C13 OLIG3 TMEM86A NR4A3 LINC00327 ZNF304 LINC02951 ENSG00000272554 LINC00870 SLC25A48-AS1 TMEM271 PPP3CB RN7SL211P FARP1-AS1 PRDX3 ENSG00000225234 LOC124902769 RPS27 BTN3A2 RPL17-C18orf32 TXNDC5 LINC00278
SMU1 MIR5680 MIR522 ENSG00000231878 EGR3 NEFL PATL1-DT ATG9A FAM111A-DT ENTREP3 CRYZL2P-SEC16B DPH5 NKX3-1 AL121894.2 RPS14 SUPT16H AC012511.1 AP003306.2 ILF3-DT SAYSD1 COA3 MPI ENSG00000258691 MIR4660 RNA5SP55
LOC100419928 AL031274.1 SLC5A2 FAM131C CEP170B CD93 HLA-J AL161937.1 PGF NDOR1 PHTF1 RNF135 NSRP1 FCF1 C5orf47 SCN1B ENSG00000253330 LOC100506444 RHOV MROH3P KRTAP4-9 TXNL1 CD70 CGAS TSPAN14
LOC100507384 NOL6 ENSG00000279048 ENSG00000262402 CBS MACROD1 NHLRC3 MX2 SLC39A8 BAIAP2L1 ARHGAP1 ENSG00000234692 COSMOC LINC02648 CTNNBIP1-AS1 RNA5SP184 PPP2R2B AL139099.1 RBM27-POU4F3 PLEKHA8 ZNF702P RNU6-1114P LINC00838 ENSG00000227836 AMIGO2
AC126323.6 ZSWIM8-AS1 AC005899.8 USP14 AC009292.2 MSS51 CCDC3 RRS1-DT LOC100418961 RPS6P16 AL139035.1 AKAP9 AL360091.2 ENSG00000266844 LOC105377203 BIRC2 AL132822.1 GALNT18 RAI1 ZNF808 ANKRD16 NADK ENSG00000250213 EDEM2 PHF14
PCDHGB2 SLC25A5-AS1 RMST RNU5A-7P ENSG00000279532 FAM216B AC012065.1 PPP4R1 PINLYP ENSG00000249520 NPAS2 AP2B1P1 AL162400.1 PIGQ AC010618.2 UQCRB-AS1 ARFIP2 KIF4A AL583722.2 IFT25 TMX2-CTNND1 ZNF296 EGR2 SNORA18 TEX48
MPDZ LINC01293 LTBR JCAD ENSG00000224523 COQ10A ENSG00000255595 UBA7 HDAC11-AS1 PFN1 SNORD72 FFAR3 ARL6IP1 PLA2G2F LYSMD1 GATA2 BRMS1 CCT6P1 ENSG00000227180 IL5 CRNKL1 SUZ12 RNU6-362P ENSG00000257341 MAFF
ENSG00000244560 TTC14 AL009181.1 AL359636.2 IQGAP3 SECISBP2 ME1 ZNF134 AK7 MECP2 SRGN ENSG00000256969 TMPRSS13 ENSG00000279939 ENSG00000255147 SMIM5 SERINC1 MOB1A KIR3DP1 ANXA7 FGD4 ENSG00000249689 ENSG00000229766 NAA25 MIR6771
BRWD1 CLN8 ENSG00000225078 HYLS1 PPID TOP1 CYP2J2 LINC02909 NOSTRIN ENSG00000235289 SULT1C4 PPP1R21 ENSG00000272894 ZBTB7C ENSG00000262140 MEMO1P4 LHX2-AS1 CHD8 AP5Z1 GPT2 ENSG00000279953 SNHG27 ENSG00000217094 RALY RPL27P5
RNU6-731P ENSG00000263237 ANO4 ENSG00000279059 RAB24 ANKRD36 ALAS1 ENSG00000270665 COL9A1 DLGAP1 AC116351.2 ZBTB43 TSPAN9 AC083809.1 EXOC7 SLC25A18 AGBL1-AS1 MIR4266 CFAP96 AC007881.3 GPR155 GRIN2B MIR10B SLC26A7 TFAP2A
MAN1C1 TMEM160 TMEM59 ENSG00000248406 COL17A1 NOP58 RNU6-359P HSD17B6 SH3RF2 RPAP3 SNORA74C-1 AC018761.1 GPIHBP1 ENSG00000215184 RNU6-571P LINC03103 HEATR5A HERPUD2-AS1 RHOJ ENSG00000278026 AC012360.2 RBM39 AC009558.2 BORCS6 AL390195.1
ASS1P5 MIR8083 GPR39 LOC105373888 AC104237.2 CAPZA2 THSD1 DPY19L3 ACOXL-AS1 LINC01133 IVNS1ABP CORO1C NUDT16 ENSG00000270866 AC113615.1 ENSG00000254274 CSTF1 RSL1D1 ENSG00000228643 BBS1 AL031665.2 ZNF488 INO80B-WBP1 AATBC ENSG00000267156
RPS6KL1 RPS13P6 ENSG00000271149 PYHIN1 MTND1P36 NACC1 TMEM41B RPGRIP1L POPDC1 SPON1 UROD AC079910.1 LINC01363 AL133240.1 PLIN2 SNRPGP14 HSD17B10 AC123595.2 HTD2 BCAM ANKRD23 PRPF40A IGLV1-36 AC104794.5 SLC71A2
RPL23AP36 ENSG00000279262 TRAPPC6B CLDND1-AS1 RNU6-1041P OR10Q1 POLR3K LZTS3 RASSF5 MORN2 MS4A4A ELMO1 FBXO5 AC092069.1 RPUSD2 TMEM8B FAXC ENSG00000256748 LOC124904890 ENSG00000186448 SNHG1 PDE6B RPS6KA2-IT1 HLA-F DIPK1B
AL645941.1 LINC02569 ZNF286B AL049780.2 BTNL8 AL132656.3 HDX ENSG00000280283 ZNF582-DT ENSG00000188002 ENSG00000257252 Z68871.1 AC012506.2 GSS DDHD2 MALSU1 ENSG00000261725 AC129507.3 PMM1 CHMP4B BORA LINC00973 TNIK H3P43 KIAA0825
MIR3129 CRYM SNX15 AC093904.1 LOC105375614 RF02164 ZNF346 NBPF12 RIMOC1 ENSG00000267144 GRK5 IL13RA2 CT70 AL031772.1 PGAM2 LRCOL1 FAM180B ENSG00000279840 LYRM4-AS1 PRDM7 TRIM11 ENSG00000236099 SLC16A4 ENSG00000258694 PCED1B-AS1
AC002480.4 GRIFIN ENSG00000228019 ENSG00000227406 ENSG00000269622 AC137630.4 ENSG00000280416 TOMM6P1 NUP160 ENSG00000267097 ENSG00000219273 HAX1 GCAT HMSD ENSG00000229401 MUC20 PM20D2 PSG4 ENSG00000228089 ENSG00000259416 MIR641 TMEM86B CHIC2 PDCD7 CELF1
AL118558.4 CDHR5 FBXO8 ENSG00000251730 SUSD5 SLAMF8 ENSG00000271443 DLL4 AC010336.1 NFKBIB STPG1 GATA3 ENSG00000268070 EMC7 TSTD3P ENSG00000228801 LINC01619 PPP1R35 ZNF764 UQCRC1 ZC2HC1A TULP2 ENSG00000235298 HTT-AS CRISPLD2
ENSG00000223815 LYRM4 LINC01455 PLIN5 AL049836.1 UXT-AS1 PTGDS AL592114.3 NDC80 LOC100131080 MAPKAP1 SSH1 NEUROG3 MCM5 LINC02321 PCSK9 AL359649.1 LINC01284 CCNE2 KRTAP4-16 MTR NUFIP1 AL359397.2 AC016687.2 AC011479.2
PDCD10 ENSG00000235354 ENSG00000264575 HDC ENSG00000196951 DIABLO ZSWIM4 CLEC14A CLP1 RN7SL795P AC079328.2 AURKB LSM12 RING1 SSBP1 TMEM97 DAB1 AP001781.1 GABARAPL1 ENSG00000233008 NAAA ENSG00000214546 LOC124902567 RN7SL1 AC123768.2
ENSG00000258477 TTC29 COPS9 AC055811.3 NUDT12 CRY2 LOC100128770 ISLR SAMD11P1 AL118505.1 AC100775.1 CFAP99 ENSG00000249433 ITGB1 ENSG00000237797 AC104564.5 ENSG00000230309 AC008753.2 AC007405.3 LOC124900407 AC024028.1 UBE2J2 AC009950.1 EBP HDAC2
AC009804.2 C7orf57 AL021578.1 AC100832.2 POMP ALPL LSM6 RNA5SP136 AP005482.2 TMIGD3 PBX3 CTSBP1 IQSEC3 ENSG00000231362 TPRA1 AC105046.1 ENSG00000253196 IL21R-AS1 MIR4636 MIR1302-3 LINC01941 ENSG00000242326 ARHGAP9 AC027682.6 POLR2I
TNFRSF10A-DT PSMB9 NR5A2 ENSG00000239280 SNORD115-16 AC079098.1 RNU1-150P AC022400.4 MXRA8 BPIFB1 LMNTD2 ENSG00000282907 LINC00987 DPYD-AS2 C10orf88B ENSG00000251682 ENSG00000238254 TNK2 ZNF653 USP4 E4F1 FRAS1 TMEM95 ENSG00000244717 LAP3
TOR1A ENSG00000229097 RPL5 RNU6-1262P FXNP2 SKOR2 FSTL1 ENSG00000182230 PTCD2 EPHX4 RNVU1-15 FANCM HCRTR1 GSC ENSG00000240350 ENSG00000231310 SHMT2 APLP1 TSPOAP1 ENSG00000277129 MSC TMEM185B LINC02215 SUGT1-DT GNG10
OR7E12P ZSCAN32 TEX30 NTAQ1 KASH5 AC006369.2 LINC00303 TFG SNORA77 P4HA3 CACNA1H LINC00051 AL139021.1 LINC01111 E2F6 FTLP8 HOXA11-AS RNU6-847P LINC02323 GIPR AC239803.1 ZNF518A ASPSCR1 NLRC4 LOC124904582
ASCL1 SMG1P7 ENSG00000108958 MIR126 LMO7 DHX36 SNORD28 LINC03102 RNY4P10 SPAG6 ENSG00000283586 ENSG00000225173 ENSG00000254687 NTRK3 SCRT1 HOXD3 AC145285.6 SNHG4 ENSG00000279663 AL592431.2 RNU7-10P RPS6 TTLL13 VN1R34P MIR30A
ENSG00000260490 CADM1-AS1 AC020917.3 ENSG00000233778 ENSG00000260479 RNU6-1113P PPT2-EGFL8 LRRC8C NIFKP7 ZNF833P MIR301B DTWD1 AC104316.2 LRRC3C ENSG00000270252 CCR3 PPP4R3A ZNF564 LINC00652 MRGPRG-AS1 RIDAP2 CHODL LINC01808 RN7SL28P FAM217B
ENSG00000258462 TRD-AS1 ENSG00000254331 AC243571.2 RNU6-893P PSMG1 ENSG00000261759 ZNF584 PLPBP ENSG00000260910 AC123595.1 AC126407.1 CHMP1AP1 ENSG00000245281 LOC101927468 NOX4P1 RNASEL MVB12A IK ZNF253 F11 ENSG00000219298 TBC1D23 VASN AC099524.1
PGLYRP2 KIN HDHD5 MRPS9 LINC01056 PURA LOC642361 ENSG00000215326 CDK7 SUPT4H1 FAM221B CRADD-AS1 ERICH6 CXorf58 RNU6-1230P HSF2BP PKHD1-AS1 KIAA0319 RNU6-725P RN7SL681P FAM53B-AS1 TRIM31 NUMBL PTGS1 CBX2
KRT7 ITFG1 TRAF7 ENSG00000251301 MIR4524B DUS4L AP001476.2 ALDH5A1 AC016027.1 ENSG00000239408 RNU7-70P SCML2 ENDOG GAPT JARID2-AS1 SRP14 RGS12 XRCC4 AC233701.1 STK11IP ENSG00000230866 ENSG00000162840 ENSG00000251187 SPON2 TIMM10B
LLGL2 AL353803.2 ZNF823 ENSG00000236710 GALNT1 ENSG00000219747 ENSG00000232675 ENSG00000254240 RN7SL38P GP6 IKBKE ENSG00000270160 FSCN3 AOC2 ENSG00000253318 ENSG00000203441 SMIM14 AC005522.1 GHRHR LOC105371335 AC020634.2 PRRT2 LOC105374769 MIR4742 LINC02481
AC023078.1 FBXO25 OCSTAMP RPS12P31 DHRS3 AC018767.3 ENSG00000257878 ENSG00000233037 WIPI2 ENSG00000237307 SRSF8 SDCCAG8 LINC00926 ABCC5 RAD51AP1 ZFP62 MYO5C ENSG00000186184 AF129408.1 AC113194.1 AC048383.1 SNHG17 SHISA8 PCDHAC2 LINC00574
DYM-AS1 UHRF2 C6orf89 CHST12 MTND2P16 USP19 LINC00917 SLIT3 LINC01134 TMEM80 MIF MIRLET7G SRA1 AC007731.3 SCNN1A AGR2 FAM9A RARS2 ENSG00000277599 RAC3 ENSG00000239523 DNAJC7 GPR85 TUBB8P11 SART1
ENSG00000227911 CACNA1A MGAT2 LOC105370941 LITATS1 MIR7850 AC091045.1 HLCS RN7SL624P TBC1D10A BRIX1 ARMCX2 ENSG00000237140 TIGD1 TOM1L2 CCNJL ENSG00000273398 ENSG00000254099 DCUN1D3 MTCO3P15 FLNB ENSG00000279422 HHIPL2 ZKSCAN2-DT EIF4H
RNU4ATAC18P LOC101929609 MIR4536-1 CA5BP1 SSBP3P5 FGFRL1 ENSG00000234967 PGAM1P11 CCND2 TGDS RNU5A-3P RPL31P36 ENSG00000248909 ECD ENSG00000170409 AC095057.2 ST7-OT4 ENSG00000177261 RPS28 RPL12P6 FGF17 MIR3192 ENSG00000279373 FIS1 PACC1
NUP43 LOC124900217 ALDH2 CYP26B1 RPL32P22 HMGN1 ENSG00000235993 AC005162.2 MT-RNR1 DYM ENSG00000235910 MELK RNY1P12 ZNF726 LHFPL6 ALYREF IL6R ENSG00000249065 ENSG00000253180 LOC124901612 ENSG00000256902 ANKRD27 LUC7L ENSG00000262222 AC090772.1
GCDH TCFL5 LSMEM1 SLC1A3 ENSG00000255326 ANG AC087481.3 HHIP AKAIN1 PUS3 PROB1 YJU2 EIF4A1P4 CCDC191 SNORD28B GNL3 SCAF1 FRMD3 IBTK GOLGA2P11 AC008403.3 APOBEC3H DCTD ENSG00000272068 FGF14-IT1
KRT19P2 HPX ATP11C GRPR SWI5 ENSG00000258653 ENSG00000236156 MSH2-OT1 MIR3188 LINC02908 TOMM40L POLG2 AL358613.2 ENSG00000241069 AP2B1 IDE AL513314.1 ENSG00000255968 TOB2 ADGRF4 IL27RA LOC101929106 YAP1-DT ADH5P3 ITIH3
PINK1 AC093227.1 STK17B AP001437.1 SMIM43 LINC00562 RNU7-81P ENSG00000237212 CLYBL PITX1 CYB5R1 KIFC2 MXI1 LINC02042 PRKCE MRPS11 LOC100288637 ENSG00000275406 AF124730.1 ENSG00000281527 UBL3 EMP1 DYNC1LI2 EFNA1 PVRIG
MSRA NELL2 R3HCC1 KAZN-AS1 SALRNA2 CHIT1 ZNF324 CD14 NTF4 ZNF526 FOXP2 MIR4731 AL109811.4 DDIAS TUT4 LACTBL1 ENSG00000252139 ENSG00000241636 ZNF230-DT MROH2B KANK1 PHLPP2 FOLR1-AS1 ABHD6 NEDD9

Factor: PPARG (peroxisome proliferator activated receptor gamma)
